# isoleucine-tRNA ligase activity

Organism: Sus scrofa
Source: Gene Ontology annotations
Aspect: molecular function
Evidence codes: IBA biological aspect of ancestor; IEA electronic annotation

Catalysis of the reaction: L-isoleucine + ATP + tRNA(Ile) = L-isoleucyl-tRNA(Ile) + AMP + diphosphate + 2 H+.

Genes annotated directly (2):
- IARS2 (isoleucyl-tRNA synthetase 2, mitochondrial): enables, IEA; IBA
- IARS1 (isoleucyl-tRNA synthetase 1): enables, IEA; IBA

Identifier: GO:0004822
Synonyms: isoleucyl-tRNA synthetase activity
Parent terms: is a aminoacyl-tRNA ligase activity
